Organism: Homo sapiens
Source: ChEA3 tissue library, fibroblast
Content: genes co-expressed with the factor in samples of this tissue

Co-expressed genes (300):
RPGRIP1, ERCC4, RP11-93O17.2, WNT3, PAK3, CHST5, GPR85, SYT14, FGF8, RNASEH2B, KIAA1210, RP11-43P5.1, NEUROD1, PAX5, AC073055.2, RP11-113I24.1, TIAL1, BCDIN3D, SRCIN1, DCUN1D3, CD47, RP5-994D16.11, RP11-473P24.2, CNKSR2, PPM1N,
PDGFA, RUNX3, CACNG2, ZNF652, TNFRSF13C, PCDHB1, MYOG, EFR3B, GRIN2A, PTGIR, TIMM50, LRRC37A, AHDC1, MARVELD2, ADH6, FGF18, NLGN3, TRIM41, RAD51C, SULT1A1, TTC7B, RAD54L2, MARVELD3, CNR2, PGBD4,
KLF2P4, ZNF268, HMGN1P14, ZNF578, SPATA31D5P, CCR4, UBTFL9, OR5H1, OR6C2, MIA2, TOX4, ZNF70, USP49, C10orf67, CDKAL1, ARID3A, STRIP2, C16orf54, C3P1, ZDHHC15, PCDH9, MYO9A, CT476828.20, GRM3, ECM1P1,
NWD2, GRIN2B, HAUS5, LANCL3, TRPM4, LLNLF-187D8.1, FBXL17, MTHFD2P1, USP17L7, CT476828.21, CT476828.5, FMR1, FOXD4L5, DNASE1, ELAVL3, PDE11A, ZNF333, AL513523.1, AL513523.2, CDC27P1, PCDH17, SENP2, AC009299.4, KCNJ3, ANKS1B,
U2AF1L4, PRLHR, RP11-354K4.1, ZNF397, CTSLP2, SCUBE1, TRIM72, SLITRK4, HIF3A, FAM110B, MTND4P31, H2BC26, GPATCH2, SPATA17, CTD-2369P2.10, KCNJ1, CADM2, CELF4, FAM184B, NMD3, RP11-334E6.2, SHOX, ADNP, DPP6, PDYN,
SLITRK5, GPR35, SDC3, CCNC, ZNF26, LOXHD1, SLC6A5, KLHL30, FADS3, DUX4L19, PCNX2, REXO1L1P, CSMD1, RP11-321E2.2, RBMXL3, ARHGEF26, APOA5, MPZL3, MON1B, ITGAX, VAMP2, DAW1, BTBD7P1, COL19A1, NHLRC2,
ZNF527, RP11-261B23.2, KCNMB1, REXO1L3P, RHD, CARD8, ATP7A, ZSWIM1, LTB4R, DNAI2, CRISP1, ZNF506, CICP11, DEFB132, SPATA4, CFAP157, OR4E1, OR10J5, SLC66A2P1, REXO1L5P, AC068042.1, SSX6P, GPLD1, OR5BR1P, DSPP,
RP11-54P19.1, AC004899.3, OR6P1, ACTG1P22, OR8G2P, TRBV7-8, CCDC180, DENND4A, GPR6, SPATA31E2P, MTND1P5, RAB12, XKR4, TCP10L2, PPP4R3C, MROH4P, NLRP6, CD226, DUX4L26, RSRC1, RP11-795A2.2, CADPS, BTBD9, TNFRSF25, CYP2C19,
RALYL, AC068279.3, RESP18, TEKT1, OR2Z1, KRTAP6-3, USP17L11, DRD5P2, CICP20, ABC7-42418200C9.1, TLX1, OR51S1, LRIT1, ABC9-43961700F1.1, PAX1, RP11-308D16.2, SLC9B1P2, ATP1B2, CTC-429C10.7, ERBB3, MTND1P31, TRBV21-1, CENPIP1, ZNF546, STARD9,
VN1R36P, RP11-87O11.1, ROCK1P1, NBPF4, MTND4P23, SLC3A1, RBM23, OR5AK2, RBM22P2, AF146191.8, MAP3K19, OR51B8P, UMOD, AGGF1P7, OR5BL1P, USF1, RP11-49K24.9, OSBPL9P4, TLR12P, RPSAP34, OR4P1P, CST9, CYCSP35, OR5B19P, ZNF570,
LIPH, SAG, UNC80, CFAP47, MIOXP1, ZNF804B, SLC17A3, PLEKHA3, LACTBL1, PER2, AMER3, BPIFB6, DR1, TIPE1, BMP6P1, SLC6A7, PIAS2, ZNF778, PPARA, ITIH6, LIPF, PRCP, IGFL1P2, ZNF280B, ACSF3,
OR8C1P, MS4A13, HLA-DQA1, LPA, FAM90A12, IL5RA, FAM234B, DNMT3A, RAD52, APOBEC1, TRPC2, MAFF, SLC22A8, RGS9, FAM47B, AC000367.1, MAGEB4, GRK1, RP11-813B8.1, PUDPP3, MC3R, MIR1915HG, SLC22A24, CES3, SNX33P1

Transcription factor: ZNF100 (zinc finger protein 100)
